Transcription factor: ZXDB (zinc finger X-linked duplicated B)
Species: Homo sapiens
Database: DoRothEA, low-confidence levels D and E
Confidence scale: A (highest, curated) to E (lowest, predicted from motifs or co-expression)

Confidence E, positive mode of regulation (241):
FUT4, UTP23, PPP1R8, RDH14, FZD1, RFC1, BICRAL, CDKN2AIP, SERINC3, CUL5, NCOA2, METTL16, FBXL3, HEG1, PIK3R4, ZNF317, IGF1R, WDR48, MGA, N4BP1, ADNP, MATCAP2, GTF3C3, PPP3CA, MSANTD4,
ADO, TSPYL4, SLU7, ZIK1, UBR7, RNF13, PTPN14, KLHL9, MORC4, JAK1, ABRAXAS2, ELF1, TCEA1, GNB5, RNF38, SRSF8, C3orf38, DHX40, POLR2B, CYP2U1, PTPRK, TRIM4, SNIP1, GSPT2, DYRK1A,
KLHDC10, RAPGEF2, FAM120A, SIN3A, ZBED3, PKN2, TMEM268, TGFBRAP1, TRPM7, TSPYL5, ZBTB38, CREG1, FBXO28, ACSL3, YAP1, TMEM237, MBTPS1, MMGT1, DCP1A, AP2B1, SMU1, NSMCE3, JMY, PPM1K, ANKRD33B,
FBXO30, ARIH1, USP54, PLEKHF2, EDEM1, TEAD1, USP51, VEZF1, NAP1L2, NUP133, SYS1, USP27X, NOP9, MECP2, FAM168B, SMCR8, TOR1AIP2, SPTY2D1, ACVR1, RNF103, CPNE3, PPP2R5C, HECTD1, ZCCHC3, VCPIP1,
ZBTB10, ATXN7L3B, KIAA1143, RAB33B, OTUD1, MEX3C, ZNF574, HMGN4, TMEM87A, HPS5, ADH5, RRM2B, KBTBD4, RAB3GAP1, PIAS1, METTL14, LRRC58, NAP1L3, EID1, TERF2IP, IFIT5, TP53BP2, NUB1, IPO8, PARD3,
ARL14EP, HIF1AN, PRNP, SCRN1, CLN5, TSPYL1, WAPL, BTBD7, ANTXR2, KLHL11, TMEM192, NEDD1, USP22, RBM43, DSTYK, TOPORS, ZNF426, HIPK1, PERP, RALBP1, TM9SF3, OMD, ATE1, UBQLN2, ATXN1L,
FEM1B, CTR9, ZC3H12C, SMAD4, EPM2AIP1, ATL3, TAF7, C6orf89, GTF3C4, CDS2, GNE, PCYOX1, MAPK1IP1L, EP300, FBXO21, EXOC8, ATMIN, CRNKL1, RNF139, CRKL, MAGEE1, YTHDF3, NSMAF, ZNF281, ABI1,
SP1, SCAF8, MKRN1, UNC50, UTP25, KDSR, PJA2, KDM3B, CDC5L, TOP2B, TMEM43, ZNF24, ALDH6A1, USP1, GLG1, GPR107, CHAMP1, SMARCA5, TMX4, RSBN1, VIRMA, MBNL1, RRN3, ZNF134, NBR1,
VAPB, EIF5, PHF20, THAP11, ZBTB6, SOWAHC, PHAX, FOXJ3, MR1, SIRT1, ZNF322, BROX, GOSR1, YY1, BRF2, SMG8, SMC3, BAG5, FAM53C, NECTIN3, THUMPD1, CCNT1, BNIP2, TOR1AIP1, TADA2B,
LCLAT1, ELK4, KIF13A, CSTF1, MBNL2, SENP2, MOCS3, TSN, LRATD2, ANXA7, ZNF639, VPS4B, VPS11, ZXDA, TMEM64, TRIM23
